immunoglobulin complex, circulating
Homo sapiens, Harmonizome dataset COMPARTMENTS Text-mining Protein Localization Evidence Scores

An immunoglobulin complex that is secreted into extracellular space and found in mucosal areas or other tissues or circulating in the blood or lymph. In its canonical form, a circulating immunoglobulin complex is composed of two identical heavy chains and two identical light chains, held together by disulfide bonds. Some forms of are polymers of the basic structure and contain additional components such as J-chain and the secretory component. (Gene Ontology, GO_0042571)

Set type: cellular component
Association: protein-cellular component associations from automated text-mining of biomedical literature
Measurement: association by text-mining

Genes (77):
- CD79A (CD79a molecule)
- EFL1 (elongation factor like GTPase 1)
- IGHV1-3 (immunoglobulin heavy variable 1-3)
- WARS1 (tryptophanyl-tRNA synthetase 1)
- TES (testin LIM domain protein)
- LPAL2 (lipoprotein(a) like 2 (pseudogene))
- ALB (albumin)
- INS (insulin)
- CBLIF (cobalamin binding intrinsic factor)
- ABO (ABO, alpha 1-3-N-acetylgalactosaminyltransferase and alpha 1-3-galactosyltransferase)
- CHST4 (carbohydrate sulfotransferase 4)
- TOE1 (target of EGR1, exonuclease)
- COL17A1 (collagen type XVII alpha 1 chain)
- SMAD5-AS1 (SMAD5 antisense RNA 1)
- TG (thyroglobulin)
- CHST2 (carbohydrate sulfotransferase 2)
- FTH1 (ferritin heavy chain 1)
- FTL (ferritin light chain)
- FCMR (Fc mu receptor)
- CD5 (CD5 molecule)
- CFP (complement factor properdin)
- CD4 (CD4 molecule)
- CD19 (CD19 molecule)
- CDH9 (cadherin 9)
- ITGAL (integrin subunit alpha L)
- MX2 (MX dynamin like GTPase 2)
- IGHE (immunoglobulin heavy constant epsilon)
- NEUROD1 (neuronal differentiation 1)
- TCN2 (transcobalamin 2)
- CIAO1 (cytosolic iron-sulfur assembly component 1)
- RHCE (Rh blood group CcEe antigens)
- AKAP4 (A-kinase anchoring protein 4)
- HBE1 (hemoglobin subunit epsilon 1)
- MS4A2 (membrane spanning 4-domains A2)
- TUBE1 (tubulin epsilon 1)
- PSMA7 (proteasome 20S subunit alpha 7)
- CD38 (CD38 molecule)
- VEGFD (vascular endothelial growth factor D)
- TCN1 (transcobalamin 1)
- RHD (Rh blood group D antigen)
- APOH (apolipoprotein H)
- IL7 (interleukin 7)
- STAB1 (stabilin 1)
- JAK3 (Janus kinase 3)
- LYZ (lysozyme)
- PGM3 (phosphoglucomutase 3)
- ZNF77 (zinc finger protein 77)
- CYP2E1 (cytochrome P450 family 2 subfamily E member 1)
- CD27 (CD27 molecule)
- SELP (selectin P)
- FOXD3 (forkhead box D3)
- IL5 (interleukin 5)
- SERPING1 (serpin family G member 1)
- DSG1 (desmoglein 1)
- MX1 (MX dynamin like GTPase 1)
- TRIAP1 (TP53 regulated inhibitor of apoptosis 1)
- BCAM (basal cell adhesion molecule (Lutheran blood group))
- KLK6 (kallikrein related peptidase 6)
- ADAM15 (ADAM metallopeptidase domain 15)
- TMTC1 (transmembrane O-mannosyltransferase targeting cadherins 1)
- NT5C1A (5'-nucleotidase, cytosolic IA)
- MICB (MHC class I polypeptide-related sequence B)
- IL10 (interleukin 10)
- TOX (thymocyte selection associated high mobility group box)
- IFNA17 (interferon alpha 17)
- MLLT1 (MLLT1 super elongation complex subunit)
- GPT (glutamic--pyruvic transaminase)
- GAD2 (glutamate decarboxylase 2)
- C3 (complement C3)
- THY1 (Thy-1 cell surface antigen)
- ADAM2 (ADAM metallopeptidase domain 2)
- F8 (coagulation factor VIII)
- IL4 (interleukin 4)
- TNFSF13B (TNF superfamily member 13b)
- TNFRSF11A (TNF receptor superfamily member 11a)
- MLC1 (modulator of VRAC current 1)
- C4A (complement C4A (Chido/Rodgers blood group))
